# MP_VARIABLE_DEPIGMENTATION

Organism: Mus musculus
Source: MSigDB 2026.2.Mm, Mammalian Phenotype Ontology

absence or loss of normal pigment in the skin in various and irregular patterns

Members (6):
Pax3, Mitf, Ctla4, Ednrb, Kit, Atp7a

Exact source: MP:0010016
